Organism: Homo sapiens
Source: Rat Genome Database disease ontology annotations
Evidence codes: ISO sequence orthology

Genes annotated directly (1):
- FN1 (fibronectin 1): ISO PMID:19097859

Disease: submandibular gland disease
Diseases involving the SUBMANDIBULAR GLAND.
Identifier: DOID:12897
Synonyms: submandibular gland diseases
Parent terms: is a salivary gland disease
